Organism: Homo sapiens
Source: Harmonizome dataset GO Molecular Function Annotations
Set type: molecular function
Association: gene-molecular function associations from curated gene annotations
Measurement: association by literature curation

Genes (151):
ATP2A1, ATP2A2, ATP2A3, ATP2B1, ATP2B2, ATP2B3, ATP2B4, ATP2C1, ATP2C2, CACFD1, CACNA1A, CACNA1B, CACNA1C, CACNA1D, CACNA1E, CACNA1F, CACNA1G, CACNA1H, CACNA1I, CACNA1S, CACNA2D1, CACNA2D2, CACNA2D3, CACNA2D4, CACNB1,
CACNB2, CACNB3, CACNB4, CACNG1, CACNG2, CACNG3, CACNG4, CACNG5, CACNG6, CACNG7, CACNG8, CALHM1, CATSPER1, CATSPER2, CATSPER3, CATSPER4, CHRNA10, CHRNA9, CLDN16, CUL5, DENND5A, DENND5B, FKBP1B, GAS6, GPM6A,
GRIN1, GRIN2A, GRIN2B, GRIN3A, GRIN3B, GRM7, IL1RAPL1, ITGAV, ITPR1, ITPR2, ITPR3, JPH2, JPH3, LOXHD1, MAGT1, MCOLN1, MCU, MMGT1, MRS2, MS4A12, NALCN, NCS1, NIPA1, NIPA2, NIPAL1,
NIPAL2, NIPAL3, NIPAL4, OPRM1, ORAI1, P2RX1, PANX1, PDE2A, PKD1, PKD1L1, PKD1L3, PKD2, PKD2L1, PKD2L2, PKDREJ, PSEN1, RASA3, RYR1, RYR2, RYR3, SLC11A2, SLC24A1, SLC24A2, SLC24A3, SLC24A4,
SLC24A5, SLC30A1, SLC30A3, SLC30A4, SLC30A5, SLC30A6, SLC30A8, SLC39A1, SLC39A12, SLC39A13, SLC39A14, SLC39A2, SLC39A3, SLC39A4, SLC39A6, SLC3A2, SLC8A1, SLC8A2, SLC8A3, SLC8B1, STIM2, TMC1, TMC2, TMEM266, TMEM37,
TPCN1, TPCN2, TRPA1, TRPC1, TRPC3, TRPC4, TRPC5, TRPC6, TRPC7, TRPM1, TRPM2, TRPM3, TRPM4, TRPM6, TRPM7, TRPM8, TRPV1, TRPV2, TRPV3, TRPV4, TRPV5, TRPV6, TUSC3, ZDHHC13, ZDHHC17,
ZP3

Set: divalent inorganic cation transmembrane transporter activity
Catalysis of the transfer of inorganic cations with a valency of two from one side of the membrane to the other. Inorganic cations are atoms or small molecules with a positive charge that do not contain carbon in covalent linkage. (Gene Ontology, GO_0072509)
Link: http://amigo.geneontology.org/amigo/term/GO:0072509
